Gene list: Renal Carcinoma
Species: Homo sapiens
Database: Harmonizome dataset DisGeNET Gene-Disease Associations
Description: A kidney cancer that derives_from the lining of the proximal convoluted tubule (the very small tubes in the kidney that filter the blood and remove waste products). (Human Disease Ontology, DOID_4451)
Link: https://www.disgenet.org/browser/0/1/0/C1378703
Set type: disease
Association: gene-disease associations curated from genetic association studies
Measurement: genetic association by data aggregation from genome-wide association and other genetic association studies

Genes (580):
PDGFA, MMP1, RALBP1, HLA-C, FN1, CXCR4, MAPK1, SIRT3, STAMBPL1, DDT, PLIN3, OGG1, ESM1, CA9, CYP11B2, DECR1, CDCP1, EPAS1, NES, KDR, HAVCR1, GRHL2, ADIPOR1, KDM5C, CDKN1A,
SRSF1, CIBAR1, HSP90AA1, UQCRFS1, CSF2, KIT, DERL2, HSPA14, CD74, ROCK1, SFRP1, TMEM106A, PRODH, PHLDA1, FKBP1A, SLC11A2, TIMM8A, PLIN2, NGFR, KEAP1, APOA1, KLHDC8B, IFI27, FOXM1, HOXB1,
INSRR, RIT2, CLOCK, CRHBP, RUNX1, CACYBP, PIN1, ATP1A1, PBRM1, CIB1, MCL1, KLHL1, MTA2, ZNRD2, GORASP1, CD28, PSMA5, S100A11, CASP8, CYP17A1, FRK, GRN, SFPQ, PCLAF, SDS,
SORD, SHBG, CTAG1A, ARHGAP24, RCN1, SDHC, LZTS1, LATS1, TNFSF10, CHPT1, EPB41L5, NAMPT, STARD13, CRH, PAX8, ELOC, TYMS, CLTC, FASN, RORA, SLC49A4, JAM3, TICAM2, PPARGC1A, CBFA2T2,
CRYZ, FOLH1, BBS2, PRNP, DHRS2, XPO1, PLAC8, GDE1, CCND3, TMED7-TICAM2, DLL4, ITGB2, CD40LG, CCHCR1, TP53, PROM1, EZH2, CHL1, C1orf52, DKK2, THOP1, ZFX, MELK, DDR1, KANK1,
HNRNPA1, NTN1, LIFR, QKI, ACVR2B, MET, SPOP, CXCL12, ODC1, COPS8, HOXB5, TAFAZZIN, CDKN2A, NF2, IDO1, AMACR, CRY2, HIF1A, FBXW7, ABCG2, PROS1, NR5A1, MYBBP1A, COL4A3, PGRMC1,
IL6, NANOG, AGER, HOXB2, IL37, PRKN, ALK, TGFB1, RCHY1, LEP, ATP12A, SF3B3, KLF6, ANXA2, CD274, PDK1, GPBAR1, SMARCA1, ICAM1, CDK2, NPEPPS, ZBTB7C, DCTN6, ING4, DLEC1,
SERPINA1, TMEM45A, DIO1, PRDX5, KDM6B, KDM6A, SFRP2, COPS3, CD24, PIK3R2, DKK3, MYCL, BRCA1, CALCA, SPARC, FHIT, SETD2, ARID1A, NDRG2, HEPACAM, MBD2, OSGIN1, KISS1, AMER1, CALM1,
DCLK1, ELF5, NMU, COMT, TEK, PLA2R1, EPCAM, CASP3, SQSTM1, ZNF609, EPHB2, HOXB6, STXBP4, ABCC2, SGK2, MMP16, FOSL1, CCNG2, SLC22A3, AIM2, DBP, MAP2K1, AVP, FOXP4, ACO2,
TP73, PLK1, EPHA3, PIK3CD, SART1, DCTN4, ZBTB7A, GSTT1, ALOX5, ZNF154, SOSTDC1, TTBK2, NTRK1, TMEM97, IGF1R, ALDH9A1, RHEB, TESC, SKP2, GABPB1, ZNF99, VCAN, G6PD, S100A1, NUCB2,
FRZB, ANXA5, ME1, KDM3A, UHRF1, CEACAM7, AKT1S1, GIPC1, SOD2, TGM2, MAPK8, TOP3B, SLC25A5, ROR1, HSPD1, NPAS2, NHERF1, RASSF1, AKT1, CALM2, DERL3, DAPK1, FH, JUNB, PTGS2,
TNF, MARCKS, CTLA4, IL10, CDK5RAP3, VDR, GSK3B, OCTN3, GPC3, PSAT1, JUND, NUP62, JUN, FNIP1, RAB27B, MAPK3, CAMKMT, PRDX1, TSC1, MYB, PRCC, MDM2, IL13, GSTM1, CDKN2B,
EGR1, DHDDS, MSH2, IGFBP7, SLC2A1, RPS15A, CDH6, S100B, NDRG1, CHMP2B, CTSG, SYT1, ZC3H12A, CIAPIN1, PTH, S100A8, TBCK, APAF1, IFNG, PKM, CABIN1, KIF11, VEGFA, HGF, XRCC1,
TCF21, PYCARD, BCL2L12, VIM, PTTG1, KLF4, PAK1, HAVCR2, PAX2, PPP1R13B, PKD1, IFNA13, PSMD9, DEFB1, SYCE1L, CALM3, HOXB7, RADIL, TBK1, CHRDL1, PAK4, GTF2H1, NLRP1, PYCR1, BRAF,
F12, CEACAM3, CXCL8, AHR, SACK1H, ARHGEF7, GPX1, KLLN, DKK1, TMEM132D, DLD, WT1, CASP5, PER1, NPRL2, COL18A1, MC2R, KLK3, APOH, CCR4, MCAM, TFE3, SFRP5, IL2RA, POSTN,
TWIST2, ADAM9, VHL, EGF, CDK5, STAT5A, GABPA, PIK3CA, FNIP2, KIR3DL1, RPS6KA6, FEZ1, MT-CO2, PPP1R12C, CD276, AFP, ZEB2, KRIT1, HMOX1, NME1, CDKN1B, GABARAPL1, MKS1, ABCB1, PPM1D,
CAV1, NSD2, KHDRBS1, MUC16, E2F1, RAP1GAP, SET, CTNNB1, WIF1, DMRT1, BAP1, CXCL13, UGT2B7, CAV2, CTAG1B, TCF4, HOXB4, CTSK, PDCD4, TMED7, PPARG, IL2, CXCL16, ARG2, ACKR3,
AP5M1, HLA-G, PIK3CG, RELA, SDHA, MYC, MITF, THRB, ALB, LRRC4, ABO, ADAM17, SARDH, GATA3, STAT5B, PDCD1, CTSB, REN, PTHLH, SRSF2, PLAU, IL18, SDHB, SNAI1, EGLN2,
IGF1, ADAM10, APH1A, NDUFA13, HOXB9, CYP11B1, PIK3R1, TIMP3, TRPC4, EGFR, PSG2, BSG, PCNA, LARP6, MICA, NR1I2, CRTC1, HRAS, RUNX2, COPS5, MAML1, ACE, SDHD, PINX1, ISG20,
NAT2, EPO, BTG2, NOD2, PIK3CB, IFNA1, KITLG, IFNA2, TSC2, CCND1, MTOR, ATP4A, MAP1LC3C, CBLL2, AGTR1, MMP13, USH1C, GPX3, FNDC5, HNF4A, BCL2, MAPK13, JADE1, VMP1, CDR2,
TBX3, RIPK1, KIF20B, KLF8, LDHA, PTEN, B2M, SPP1, TTYH2, STAT3, GJB1, TRPM8, EDN1, SLC16A1, CCL2, TMIGD1, RUNX3, TRIP11, IFNA17, PLAG1, TBC1D9, HOXB8, ZAR1, MUL1, CFLAR,
CASP1, CD44, CREB1, ERCC4, C4orf46, GDF9, PRKCA, CUL1, TCHP, TGFA, CEACAM5, WNK1, COL1A1, UNC5B, FOSL2, SYVN1, HOXB3, SLC16A4, GRP, SLC12A3, SGK1, RGN, ATG16L2, MMP2, CDH11,
TET1, P3H4, CREB3L4, L1CAM, TIMP1, F11R, PTK2B, MUC1, NFE2L2, PRKX, CXCR3, TFEB, PPP1R2C, GLO1, MCPH1, MME, RNF139, SPHK1, SELENBP1, FLCN, LOXL2, HSF1, NR1D2, HRC, PANX2,
SYK, IDH1, NOX4, BTG1, SLC16A3
